Organism: Rattus norvegicus
Source: Gene Ontology annotations
Aspect: molecular function
Evidence codes: ISO sequence orthology

Genes annotated directly (1):
- Limch1 (LIM and calponin homology domains 1): enables, ISO

GO term: myosin II head/neck binding
Binding to the head/neck region of a myosin II heavy chain.
Identifier: GO:0032034
Parent terms: is a myosin head/neck binding; is a myosin II heavy chain binding
